Disease: semantic dementia
Species: Homo sapiens
Database: GenCC gene-disease validity submissions
Identifier: MONDO:0010857

Genes (2):
- MAPT (microtubule associated protein tau): strong (autosomal dominant, Genomics England PanelApp)
- PSEN1 (presenilin 1): strong (autosomal dominant, Genomics England PanelApp); limited (autosomal dominant, Labcorp Genetics (formerly Invitae)) PMID:17431506
